Set: M BAND
Species: Homo sapiens
Database: Enrichr library COMPARTMENTS Curated 2025
Set type: proteins located in a subcellular compartment
Resource: https://compartments.jensenlab.org/Search

Genes (17):
ANK1 ANK2 KLHL41 LMOD3 MYBPC1 MYBPC2 MYBPC3 MYBPH MYOM1 MYOM2 MYOM3 OBSCN OBSL1 PPP2R5A SMPX TRIM63 TTR
